HEL
Homo sapiens, Harmonizome dataset CCLE Cell Line Gene CNV Profiles

Human erythroleukemia, established from the peripheral blood of a 30-year-old man with erythroleukemia (AML M6) in relapse (after treatment for Hodgkin's disease) in 1980; cells were described to be capable of spontaneous and induced globin synthesis. (BRENDA Tissue and Enzyme Source Ontology, BTO_0000565)

Set type: cell line
Association: gene-cell line associations by copy number variation of gene across cell lines
Measurement: copy number variation by microarray

High copy number (790):
FAM149A, SNX19, SENCR, FLI1, KCNJ1, KCNJ5-AS1, APLP2, NFRKB, KCNJ5, TMEM45B, ADAMTS15, ADAMTS8, TP53AIP1, ARHGAP32, ST14, ZBTB44, PRDM10-DT, LOC100506422, ACSBG2, MLLT1, CLIC6, LINC00160, UHRF2, IL33, TPD52L3,
OLIG1, LINC01548, OLIG2, EPCIP, RANBP6, MIR4665, ZNF833P, RRAGA, SCARNA8, SAXO1, HAUS6, ADAMTSL1, LINC01426, DMAC1, TMEM50A, LINC00310, BARX2, CNTLN, MIR3152, PAXBP1-AS1, CFAP298, DONSON, CRYZL1, IL10RB-DT, IFNAR1,
SLC5A3, ATP5PO, IFNGR2, LINC00649, IFNAR2, SYNJ1, SH3GL2, TUSC1, PRDM10, KRTAP19-3, KRTAP19-4, KRTAP19-2, KRTAP19-5, KRTAP19-1, KRTAP15-1, KRTAP13-4, KRTAP13-3, LOC339622, KRTAP13-1, MIR155, LINC00515, KRTAP23-1, MIR4327, KRTAP27-1, KRTAP13-2,
KRTAP26-1, LINC00158, MIR155HG, KRTAP19-8, LINC00307, KRTAP25-1, KRTAP24-1, CLDN8, GRIK1-AS1, ATP5PF, JAM2, GABPA, CLDN17, MRPS6, LURAP1L, TYRP1, MPDZ, KRTAP6-3, KRTAP11-1, KRTAP20-4, KRTAP21-3, KRTAP22-1, KRTAP6-2, KRTAP21-1, KRTAP22-2,
KRTAP6-1, KRTAP20-1, KRTAP21-2, KRTAP20-3, KRTAP19-7, KRTAP20-2, KRTAP19-6, KRTAP8-1, KRTAP7-1, LINC00113, LINC00314, ADAMTS5, MIR4759, ADAMTS1, LINC00161, LINC00317, TCP10L, SON, GART, DNAJC28, TMEM50B, SMIM11, KCNE2, RCAN1, LINC00159,
SNAPC3, TTC39B, PSIP1, CCDC171, CER1, LOC389705, FREM1, TEKTL1, CASP14, SYDE1, HACL2, OR1I1, OR7C2, SLC1A6, PRMT2, MIS18A, EVA1C, SNORA80A, MRAP, URB1, URB1-DT, ANKRD36, LINC00583, SOD1, SCAF4,
RUNX1-IT1, APP, EPCIP-AS1, CFAP410, AIRE, DNMT3L, PFKL, ICOSLG, MRPL39, PAXBP1, MIR802, ITSN1, LINC00308, MIR100, MIRLET7A2, GLIS3, LINC01235, PLPP6, SPATA6L, CDC37L1, AK3, RCL1, MIR101-2, LINC00189, BACH1,
CCT8, MAP3K7CL, USP16, HEMK2, LTN1, RWDD2B, KCNE1, BLID, BNC2, ZDHHC21, MIR100HG, MIR125B1, YBEY, DIP2A-IT1, C21orf58, PCNT, NFIB, RRP1, LOC284837, CSTB, PDXK, TIAM1, D21S2088E, SORL1, RUNX1,
CYYR1, SETD4, CBR1, PUM3, CATSPERD, CBR3, WDR4, PDE9A, TBCEL, SLC1A1, MLANA, ERMP1, BRD10, OR8D4, OR6X1, OR6T1, OR4D5, OR8B4, TMEM225, OR6M1, OR10S1, OR10G7, OR8D2, OR8B3, OR10G8,
OR8B2, OR10G9, OR10G4, OR8G1, OR8G5, VWA5A, OR8D1, OR8B8, FYRD1, PANX3, SPA17, SIAE, LINC00320, OR8B12, OR8A1, GRIK1-AS2, INSL6, CKMT1B, GRIK1, NDUFV3, GATD3, PWP2, PKNOX1, KRTAP10-1, TSPEAR-AS2,
KRTAP10-3, KRTAP10-2, CBS, KRTAP10-5, KRTAP10-4, U2AF1, KRTAP10-7, KRTAP10-8, KRTAP12-2, KRTAP12-1, PICSAR, LINC00163, KRTAP12-4, KRTAP10-11, KRTAP10-9, KRTAP12-3, SSR4P1, KRTAP10-12, UBE2G2, SUMO3, PTTG1IP, CRYAA, MFRP, THY1, RNF26,
C1QTNF5, USP2-AS1, USP2, MCAM, MCM3AP-AS1, LSS, MCM3AP, SPATC1L, FTCD, NECTIN1, DSCAM-AS1, MIR4760, LINC00323, DSCAM-IT1, RIPK4, PLAC4, MIR3197, LINC00479, LINC00111, LINC00112, BACE2, PCP4, MX2, MX1, FAM3B,
RRP1B, HYLS1, PUS3, DDX25, PATE4, STT3A, CHEK1, ACRV1, PATE1, PATE2, EI24, PATE3, FEZ1, CDON, STRC, TRAPPC10, AGPAT3, LRRC3-DT, LRRC3, PTPRD, TRPM2, KIRREL3-AS2, SC5D, APOA5, CHAF1B,
MORC3, CLDN14, DOP1B, TMPRSS13, FXYD6-FXYD2, FXYD6, FXYD2, CBR3-AS1, ZNF562, ZNF561-AS1, ZNF561, ZNF121, ZNF812P, RSPH1, TFF1, TFF3, TMPRSS3, TFF2, ZBTB21, ZNF295-AS1, UMODL1-AS1, MIR1238, ATG4D, ABCG1, UBASH3A,
CD274, DACH1, SLC37A1, RIC1, ESAM, VSIG2, NRGN, MSANTD2, IL10RB, ZNF560, INSL4, RLN1, S100B, KRTAP10-6, SLX9, LINC01547, ITGB2, ITGB2-AS1, KRTAP10-10, BACE1, BACE1-AS, APOA4, SIK3-IT1, APOC3, APOA1,
PDCD1LG2, LOC100129027, CEP164, COL6A1, RNF214, PCSK7, TAGLN, LOC100652768, SIDT2, PRDM15, IGSF5, ABCG4, NLRX1, NHERF4, VPS11, DRC12, HMBS, HINFP, C2CD2L, DPAGT1, H2AX, HYOU1, MIR4492, UPK2, SLC37A4,
CXCR5, BCL9L, CBL, NCAM2, ASIP, RPUSD4, TMEM218, ROBO4, ROBO3, HEPN1, HEPACAM, GSEC, SIRAL1, SRPRA, FOXRED1, TIRAP, DCPS, CCDC15, OR8G2P, LINC00313, LINC00319, RPS25, MIR3656, TRAPPC4, RPL23AP64,
MIR3167, KIRREL3-AS3, ITCH, TRIM29, RBMX, SNORD61, PIGP, RIPPLY3, VPS26C, DSCR9, SIM2, ZPR1, BUD13, B3GALT5, AP1M2, KRI1, CDKN2D, MIR4493, HSPA8, BSX, LOC341056, CLMP, GRAMD1B, PIN1, UBL5,
ZNF846, FBXL12, PLGRKT, RLN2, C2CD2, ZNF426, DSCAM, LINC00900, TECTA, RDH8, SHFL, C3P1, COL5A3, OLFM2, POFUT2, LOC642852, ADARB1, ETS1, RPS6, ACER2, PCBP3, DSCAML1, PLIN2, TREH, DIP2A,
PHLDB1, DDX6, COL6A2, TRPC4AP, AHCY, ST3GAL4, PKNOX2, TOPORS, TZMP1, RIGI, ACO1, BCL11B, MPZL3, MPZL2, SCN2B, JAML, CD3E, SCN4B, HLCS, CD3D, UBE4A, CD3G, ATP5MG, DYRK1A, MIR491,
MIR4474, SLC24A2, SH3BGR, LCA5L, GET1, JHY, UBASH3B, IFT46, ARCN1, MIR4473, KEAP1, S1PR5, MLLT3, GRIK4, ZNF202, SCN3B, B3GALT5-AS1, DNMT1, SNORD105B, MIR4322, EIF3G, SNORD105, S1PR2, P2RY11, MRPL4,
ICAM1, PPAN, PPAN-P2RY11, ANGPTL6, ICAM4, ICAM5, MIR1181, CDC37, FDX2, ZGLP1, RAVER1, COL18A1-AS2, TYK2, ICAM3, COL18A1-AS1, DENND4C, NDUFB6, SLC37A2, CADM1, TLCD5, POU2F3, LOC649133, LOC100131626, KCNJ6, TAF1L,
LINC00114, ETS2, DSCR10, KCNJ15, PSMG1, BRWD1-AS1, HMGN1, JAK2, CRTAM, LOC100133286, TMPRSS4, IL10RA, TSPEAR, PAFAH1B2, TTC3, CENATAC, FOXR1, CATSPER2, OPCML, KIRREL3, OAF, TTC36, TMEM25, DSCR4, DSCR8,
PRSS46P, BRWD1, SMIM35, ARHGEF12, SIK3, PDE4A, SIK1, HUNK, GLIS3-AS1, BAGE4, BAGE2, BAGE3, CAAP1, CKMT1A, KMT2A, RFX3, ZEB2, TECR, DNAJB1, MIR639, NDUFB7, CLEC17A, SPC24, SMARCA4, PTGER1,
GIPC1, OR7C1, ZNF333, QTMAN, ADGRL1, LOC100507373, OR7A17, LDLR, OR7A5, OR7A10, ADGRE2, PKN1, KCNV2, ADGRE5, UMODL1, VLDLR, VLDLR-AS1, KANK2, ANGPTL8, TMPRSS2, ZDHHC18, PIGV, SFN, SLC9A1, RPA2,
ARID1A, DOCK6, ADGRE3, GPN2, GPATCH3, SMARCA2, FAM76A, STX12, SCARNA1, PPP1R8, IFI6, GLDC, PTAFR, RNU11, GMEB1, NR0B2, DDX39A, MIR1976, RPS6KA1, MIR4697, IGSF9B, SMPDL3B, THEMIS2, NUDC, KDF1,
FGR, XKR8, SNORA61, SNHG12, SNORA44, SNORD99, SNORA16A, RAB42, DNAJC8, HMGN2, KDM4C, TAF12, YTHDF2, TPTE, SLC19A1, MED18, PHACTR4, APOBEC3B, OPRD1, TENT5B, TRNP1, WHAMMP1, TRNAU1AP, SNHG3, RCC1,
AHDC1, ATP5IF1, SESN2, DHDDS, APBA1, LIN28A, TMEM200B, SRSF4, EPB41, PRSS45P, SPATA19, B3GAT1, B3GAT1-DT, MATN1-AS1, MATN1, WDTC1, PDIK1L, THYN1, ACAD8, LOC100128239, JAM3, LDLRAP1, RPL21P28, TRIM63, SLC30A2,
NCAPD3, EXTL1, MAN1C1, SELENON, MTFR1L, LOC646471, PAQR7, AUNIP, EYA3, FAM110D, ZNF593, CD52, SH3BGRL3, CATSPER4, CNKSR1, UBXN11, CEP85, CRYBG2, ERG, MIR3917, STMN1, PAFAH2, ZNF683, KIR2DL3, SYF2,
LOC644961, NOTCH3, MIR4420, LAPTM5, VPS26B, MACO1, PTPRU, GLB1L3, MAP3K6, FCN3, SYTL1, CD164L2, TMEM222, SDC3, SNORD103C, SNORD103A, SNORD103B, GPR3, ERVV-2, CACNA1B, MECR, RUNX3, ERVV-1, NKAIN1, HTR1D,
CLIC4, SNRNP40, ID3, E2F2, EPHA8, MIR4684, LDC1P, PEF1, COL16A1, MIR4253, EPHB2, ALPL, C1QA, C1QC, C1QB, PUM1, WNT4, LCK, TEX46, MIR3115, KDM1A, ZCCHC17, IFNLR1, LUZP1, IL22RA1,
NIPAL3, RCAN3, STPG1, RPL11, ELOA, GRHL3, RCAN3AS, ELOA-AS1, HMGCL, GALE, PITHD1, LYPLA2, MDS2, FUCA1, MIR378F

Low copy number (175):
DPYSL3, TMOD1, CAP2, TGFBR1, MEF2C, TECRL, FIRRE, CCL25, CERT1, SPMIP4, DHX33, LOC100506472, TAB1, MIEF1, MGAT3, FOXD4, PHACTR3, LINC00840, DEPDC5, PISD, KANK1, INPP4B, DMRT1, DMRT2, DMRT3,
SFI1, SYNGR1, ZNG1A, PABPN1L, TRAPPC2L, PRR14L, FOXD4L3, ZNG1E, GALNT13, EIF4ENIF1, LDLRAD4, DOCK8-AS1, DOCK8, SIRPB1, GALNS, CBFA2T3, SUMO1P1, ZNF217, PFDN4, SALL4, ZFP64, CBLN4, MIR3194, DPM1, SPATA2,
CEBPB, KCNG1, MOCS3, TRERNA1, MIR645, BCAS4, RIPOR3, PARD6B, PEDS1, PEDS1-UBE2V1, UBE2V1, MC3R, DOK5, RNF114, CYP24A1, ADNP, SNORD12B, SNORD12C, SNORD12, ZFAS1, FAM209A, FAM209B, GCNT7, RTF2, MIMS2,
CSTF1, AURKA, CASS4, SLC9A8, ARFGEF2, ZNFX1, KCNB1, CIMIP1, DDX27, TFAP2C, ATP9A, LINC00494, SPO11, MTRNR2L3, CSE1L, B4GALT5, KALRN, ZBP1, RBM38, MIR4325, PPP4R1L, MIR4532, PMEPA1, PCK1, SNAI1,
CTCFL, PTPN1, UGT2B28, TSHZ2, BMP7, PREX1, RAE1, GNAS, MIR298, GNAS-AS1, MIR296, STAU1, NFATC2, PTGIS, LOC100506384, STX16-NPEPL1, NPEPL1, STX16, H2BC20P, RAB22A, NELFCD, APCDD1L, HELZ2, EDN3, ATP5F1E,
CTSZ, ZNF831, MOXD1, VAPB, SRMS, PTK6, FNDC11, SLMO2-ATP5E, PRELID3B, TUBB1, SOX18, PGM5-AS1, LKAAEAR1, TCEA2, RGS19, MIR941-1, MIR941-4, MIR941-3, MIR941-2, ABHD16B, TPD52L2, C20orf204, PRPF6, UCKL1-AS1, MIR1914,
ZNF512B, MIR647, SAMD10, UCKL1, PPDPF, SV2C, FAM217B, PPP1R3D, SYCP2, NPBWR2, DEFT1P, DEFT1P2, DEFA1, DEFA1B, OPRL1, PRDM16, APCDD1L-DT, PGM5, SLC8A1-AS1, EEF1A2, STMN3, TNFRSF6B, ADGRB3, MIR646HG, CDH26
